Organism: Homo sapiens
Source: Harmonizome dataset HuGE Navigator Gene-Phenotype Associations
Set type: phenotype
Association: gene-phenotype associations by automated GWAS curation
Measurement: genetic association by text-mining

Genes (15):
- ESR1 (estrogen receptor 1)
- TGFB2 (transforming growth factor beta 2)
- ACE (angiotensin I converting enzyme)
- PPARG (peroxisome proliferator activated receptor gamma)
- HIF1A (hypoxia inducible factor 1 subunit alpha)
- LDLR (low density lipoprotein receptor)
- TGFB1 (transforming growth factor beta 1)
- ADIPOQ (adiponectin, C1Q and collagen domain containing)
- ADIPOR1 (adiponectin receptor 1)
- APOE (apolipoprotein E)
- TLR4 (toll like receptor 4)
- NOS3 (nitric oxide synthase 3)
- ESR2 (estrogen receptor 2)
- IL1A (interleukin 1 alpha)
- CETP (cholesteryl ester transfer protein)

Set: Cellulitis
A skin disease where there is a diffuse infection of connective tissue with severe inflammation of dermal and subcutaneous layers of the skin. Cellulitis can be caused by normal skin flora or by exogenous bacteria, and often occurs where the skin has previously been broken: cracks in the skin, cuts, blisters, burns, insect bites, surgical wounds, or sites of intravenous catheter insertion. (Human Disease Ontology, DOID_3488)
